Relations of Homo sapiens POLR1B in curated interaction databases, through Pathway Commons

POLR1B interacts with ABCE1 (BioGRID) [PMID 25659154]; ACTA1 (BioGRID) [PMID 15558034]; ACTB (BIND/BioGRID) [PMID 15558034, 21555369]; AKT2 (BioGRID) [PMID 21988832]; AMZ1 (BioGRID) [PMID 33961781]; APEX1 (BioGRID) [PMID 28986522]; ARRB2 (IntAct/BioGRID) [PMID 17620599]; ATG7 (BioGRID) [PMID 33961781]; BAZ1B (IntAct) [PMID 16514417]; BCAP31 (IntAct/BioGRID) [PMID 30021884]; CAND1 (IntAct/BioGRID) [PMID 21145461]; CCND1 (IntAct/BioGRID) [PMID 21988832]; CDK7 (IntAct/BioGRID) [PMID 29568061]; CHUK (HPRD) [PMID 14743216]; CIT (BioGRID) [PMID 31586073]; CLEC16A (BioGRID) [PMID 36538041]; COPB1 (BioGRID) [PMID 35831314]; COPB2 (BioGRID) [PMID 35831314]; CRCP (BioGRID) [PMID 24981860]; CUL1 (BioGRID/HPRD) [PMID 14743216, 35831314]; CXCR6 (BioGRID) [PMID 35831314]; DCPS (BioGRID) [PMID 29478914]; DDX18 (BioGRID) [PMID 26344197]; DHX8 (BioGRID) [PMID 22939629]; DNAAF10 (BioGRID) [PMID 24981860].
POLR1B interacts with DOT1L (BioGRID) [PMID 35850772]; E2F1 (BIND) [PMID 12808131]; EEFSEC (BioGRID) [PMID 26344197]; EGLN3 (BioGRID) [PMID 26972000]; EIF2S3 (BioGRID) [PMID 26344197]; EIF3L (HPRD) [PMID 11592397]; ERBB2 (IntAct/BioGRID) [PMID 21555369, 26496610]; ESR1 (IntAct/BioGRID/HPRD) [PMID 11953755, 31527615]; ESR2 (BioGRID) [PMID 29509190]; FAXC (BioGRID) [PMID 33961781]; FBL (IntAct/BioGRID) [PMID 29568061]; FBXW11 (HPRD) [PMID 14743216]; FBXW5 (BioGRID) [PMID 33961781]; FKBP5 (BioGRID) [PMID 35271311]; GFOD1 (BioGRID) [PMID 26186194]; GIT2 (IntAct/BioGRID) [PMID 21988832]; GPN1 (BioGRID) [PMID 33961781]; GPN3 (IntAct/BioGRID) [PMID 26186194, 28514442, 33961781]; GRB2 (IntAct) [PMID 17474147]; HDAC6 (IntAct/BioGRID) [PMID 21988832]; HNF4A (BIND) [PMID 14988562]; HNRNPH1 (BioGRID) [PMID 35271311]; IFI16 (BioGRID) [PMID 31665637]; IKBKB (BioGRID/HPRD) [PMID 14743216, 35831314]; IKBKG (HPRD) [PMID 14743216].
POLR1B interacts with IQGAP2 (HPRD) [PMID 14743216]; KIF14 (BioGRID) [PMID 31586073]; KIF20A (BioGRID) [PMID 31586073]; KPNA1 (BioGRID) [PMID 33961781]; KPNA2 (BioGRID/HPRD) [PMID 14743216, 35831314]; LDB1 (IntAct/BioGRID) [PMID 21988832]; LPAR6 (HPRD) [PMID 14743216]; LRPPRC (BioGRID/HPRD) [PMID 14743216, 35831314]; LZTR1 (IntAct/BioGRID) [PMID 20211142]; MAD2L1BP (BioGRID) [PMID 33961781]; MAX (BIND) [PMID 12808131]; MCC (HPRD) [PMID 14743216]; MCM6 (BioGRID) [PMID 35831314]; MCM7 (BioGRID) [PMID 35831314]; MDC1 (DIP) [PMID 25064736]; MED20 (IntAct/BioGRID) [PMID 21988832]; MEN1 (BioGRID) [PMID 35850772]; MTIF2 (HPRD) [PMID 14743216]; MYC (BIND/BioGRID) [PMID 12808131, 29467282]; MYO1C (IntAct/BioGRID) [PMID 15558034, 16514417]; MYZAP (BioGRID) [PMID 24981860]; NBN (IntAct/DIP) [PMID 25064736]; NCK1 (IntAct) [PMID 17474147]; NCL (BioGRID) [PMID 35271311]; NEMF (BioGRID) [PMID 35831314].
POLR1B interacts with NFKB1 (BioGRID/HPRD) [PMID 14743216, 35831314]; NFKB2 (BioGRID/HPRD) [PMID 14743216, 35831314]; NFKBIB (IntAct/DIP/BioGRID/HPRD) [PMID 14743216, 35831314]; NOLC1 (BioGRID) [PMID 26399832]; NOP56 (BioGRID) [PMID 22939629]; NR2C2 (BioGRID) [PMID 30463901]; NTRK1 (BioGRID) [PMID 25921289]; NUPR1 (BioGRID) [PMID 32780723]; PARP1 (BioGRID) [PMID 35013556]; PDCD2 (HPRD) [PMID 14743216]; PDRG1 (BioGRID) [PMID 24981860]; PFDN2 (BioGRID) [PMID 24981860]; PFDN6 (BioGRID) [PMID 24981860]; PIH1D1 (BioGRID) [PMID 24981860]; PIK3R1 (IntAct) [PMID 17474147]; POLR1A (IntAct/DIP/BioGRID) [PMID 16514417, 19214185, 22939629, 24207024, 24981860, 25064736 and 6 more]; POLR1C (IntAct/BioGRID) [PMID 19214185, 22939629, 24981860, 26344197, 28514442, 33961781 and 1 more]; POLR1D (IntAct/BioGRID/HPRD) [PMID 14743216, 19214185, 22939629, 24981860, 26344197, 33961781 and 1 more]; POLR1E (IntAct/BioGRID/HPRD) [PMID 14743216, 15226435, 19214185, 24207024, 24981860, 34079125 and 2 more]; POLR1F (IntAct/BioGRID) [PMID 26186194, 26344197, 28514442, 33961781, 35271311]; POLR1G (IntAct/DIP/BioGRID/HPRD) [PMID 14743216, 19214185, 22939629, 24981860, 25064736, 34079125 and 2 more]; POLR1H (BioGRID) [PMID 24981860, 33961781]; POLR2A (BioGRID) [PMID 24981860]; POLR2B (BioGRID) [PMID 24981860, 26344197]; POLR2C (BioGRID) [PMID 24981860].
POLR1B interacts with POLR2D (BioGRID) [PMID 24981860]; POLR2E (IntAct/BioGRID) [PMID 19214185, 24981860, 26344197, 28514442, 33961781, 35271311]; POLR2F (IntAct/BioGRID) [PMID 24981860, 26496610, 33961781, 35271311]; POLR2G (BioGRID) [PMID 24981860]; POLR2H (IntAct/BioGRID/HPRD) [PMID 14743216, 19214185, 24981860, 26344197, 35271311, 35831314]; POLR2I (BioGRID) [PMID 24981860, 26344197]; POLR2J (BioGRID) [PMID 24981860]; POLR2K (BioGRID) [PMID 24981860, 35271311]; POLR2L (IntAct/BioGRID/HPRD) [PMID 14743216, 19214185, 24981860, 26344197, 33961781, 35271311]; POLR2M (BioGRID) [PMID 24981860]; POLR3A (BioGRID) [PMID 24981860, 26344197]; POLR3B (BioGRID) [PMID 24981860, 26344197]; POLR3D (BioGRID) [PMID 24981860]; POLR3E (BioGRID) [PMID 24981860]; POLR3H (BioGRID) [PMID 24981860]; POLR3K (BioGRID) [PMID 24981860]; PTPN21 (BioGRID) [PMID 27432908]; RASAL2 (HPRD) [PMID 14743216]; RC3H1 (BioGRID) [PMID 30209976]; RC3H2 (BioGRID) [PMID 30209976]; REL (BioGRID/HPRD) [PMID 14743216, 35831314]; RELA (BioGRID/HPRD) [PMID 14743216, 35831314]; RPA1 (BioGRID) [PMID 24332808]; RPA2 (BioGRID) [PMID 24332808]; RPA3 (BioGRID) [PMID 24332808].
POLR1B interacts with RPAP2 (BioGRID) [PMID 24981860]; RPAP3 (BioGRID) [PMID 24981860]; RPL11 (BioGRID) [PMID 26344197]; RPL30 (BioGRID) [PMID 26344197]; RPL37 (IntAct/BioGRID) [PMID 21988832]; RPL9 (BioGRID) [PMID 26344197]; RPL9P7 (BioGRID) [PMID 26344197]; RPL9P8 (BioGRID) [PMID 26344197]; RPRD1A (BioGRID) [PMID 24981860]; RPRD1B (BioGRID) [PMID 24981860]; RPRD2 (BioGRID) [PMID 24981860]; RPS5 (BioGRID) [PMID 26344197]; RRN3 (BIND/BioGRID/HPRD) [PMID 11250903, 15558034, 33961781]; RYBP (IntAct) [PMID 34316702]; SH3GL1 (BioGRID) [PMID 35831314]; SIRT6 (BioGRID) [PMID 34244565]; SKAP1 (IntAct/BioGRID) [PMID 26186194, 28514442, 33961781]; SKP1 (BioGRID/HPRD) [PMID 14743216, 35831314]; SMARCA5 (IntAct) [PMID 16514417]; SOHLH1 (BioGRID) [PMID 33961781]; SRRT (BioGRID) [PMID 35831314]; SSRP1 (IntAct) [PMID 19214185]; STAU1 (BioGRID) [PMID 36232890]; SUPT16H (IntAct) [PMID 19214185]; TAF1 (BIND) [PMID 12808131].
POLR1B interacts with TAF1D (IntAct/BioGRID) [PMID 19615732]; TBL3 (BioGRID) [PMID 26344197]; TCOF1 (DIP/BioGRID) [PMID 25064736, 26399832]; TCP10L3 (BioGRID) [PMID 33961781]; TEX19 (BioGRID) [PMID 33961781]; TRIM10 (BioGRID) [PMID 33961781]; TRIM25 (BioGRID) [PMID 29117863]; TRIM28 (BioGRID) [PMID 29955894]; TRIM52 (BioGRID) [PMID 33961781]; TRIM67 (BioGRID) [PMID 36215168]; TSR1 (BioGRID) [PMID 22939629, 26344197]; URI1 (BioGRID) [PMID 24981860]; USO1 (BioGRID) [PMID 35831314]; USP11 (IntAct/BioGRID) [PMID 19615732, 33567341]; UXT (BioGRID) [PMID 24981860]; WDR36 (BioGRID) [PMID 26344197]; WDR76 (BioGRID) [PMID 31353912]; ZNF207 (IntAct/BioGRID) [PMID 21988832]; ZRANB1 (BioGRID) [PMID 35944360].
POLR1B is affected by zinc(2+) (IntAct) [PMID 14681455, 23150253, 34887565].
POLR1B is in a complex with CHUK (CORUM) [PMID 14743216]; CUL1 (CORUM) [PMID 14743216]; FBXW11 (CORUM) [PMID 14743216]; IKBKB (CORUM) [PMID 14743216]; IKBKG (CORUM) [PMID 14743216]; IQGAP2 (CORUM) [PMID 14743216]; KPNA2 (CORUM) [PMID 14743216]; LRPPRC (CORUM) [PMID 14743216]; MCC (CORUM) [PMID 14743216]; MTIF2 (CORUM) [PMID 14743216]; NFKB1 (CORUM) [PMID 14743216]; NFKB2 (CORUM) [PMID 14743216]; NFKBIB (CORUM) [PMID 14743216]; NMI (CORUM) [PMID 15558034]; PDCD2 (CORUM) [PMID 14743216]; POLR1A (IntAct/CORUM) [PMID 14681455, 14743216, 23150253, 34887565]; POLR1C (IntAct) [PMID 14681455, 23150253, 34887565]; POLR1D (IntAct/CORUM) [PMID 14681455, 14743216, 23150253, 34887565]; POLR1E (IntAct/CORUM) [PMID 14681455, 14743216, 23150253, 34887565]; POLR1F (IntAct) [PMID 14681455, 23150253, 34887565]; POLR1G (IntAct/CORUM) [PMID 14681455, 14743216, 23150253, 34887565]; POLR1H (IntAct) [PMID 14681455, 23150253, 34887565]; POLR2E (IntAct) [PMID 14681455, 23150253, 34887565]; POLR2F (IntAct) [PMID 14681455, 23150253, 34887565]; POLR2H (IntAct/CORUM) [PMID 14681455, 14743216, 23150253, 34887565].
POLR1B is in a complex with POLR2K (IntAct) [PMID 14681455, 23150253, 34887565]; POLR2L (IntAct/CORUM) [PMID 14681455, 14743216, 23150253, 34887565]; RASAL2 (CORUM) [PMID 14743216]; REL (CORUM) [PMID 14743216]; RELA (CORUM) [PMID 14743216]; RRN3 (CORUM) [PMID 15558034]; SKP1 (CORUM) [PMID 14743216].